# Substance Withdrawal Syndrome

Organism: Homo sapiens
Source: DisGeNET, curated associations
Class: Mental or Behavioral Dysfunction

Associated genes (58):
- DRD2 (dopamine receptor D2): score 0.31; CTD; 1 papers
- HCRT (hypocretin neuropeptide precursor): score 0.31; CTD; 1 papers
- HCRTR1 (hypocretin receptor 1): score 0.31; CTD; 1 papers
- POMC (proopiomelanocortin): score 0.31; CTD; 4 papers
- ADCY1 (adenylate cyclase 1): score 0.30; CTD; 1 papers
- ADCY8 (adenylate cyclase 8): score 0.30; CTD; 1 papers
- ADORA1 (adenosine A1 receptor): score 0.30; CTD; 1 papers
- ADORA2A (adenosine A2a receptor): score 0.30; CTD; 3 papers
- RHOA (ras homolog family member A): score 0.30; CTD; 1 papers
- AVP (arginine vasopressin): score 0.30; CTD; 1 papers
- BDNF (brain derived neurotrophic factor): score 0.30; CTD; 1 papers
- RUNX2 (RUNX family transcription factor 2): score 0.30; CTD; 1 papers
- CCKBR (cholecystokinin B receptor): score 0.30; CTD; 2 papers
- CHRM5 (cholinergic receptor muscarinic 5): score 0.30; CTD; 1 papers
- CHRNA5 (cholinergic receptor nicotinic alpha 5 subunit): score 0.30; CTD; 1 papers
- CHRNA7 (cholinergic receptor nicotinic alpha 7 subunit): score 0.30; CTD; 1 papers
- CHRNB2 (cholinergic receptor nicotinic beta 2 subunit): score 0.30; CTD; 1 papers
- CHRNB4 (cholinergic receptor nicotinic beta 4 subunit): score 0.30; CTD; 1 papers
- CNR1 (cannabinoid receptor 1): score 0.30; CTD; 1 papers
- CREB1 (cAMP responsive element binding protein 1): score 0.30; CTD; 1 papers
- CRH (corticotropin releasing hormone): score 0.30; CTD; 2 papers
- CRP (C-reactive protein): score 0.30; CTD; 1 papers
- FAAH (fatty acid amide hydrolase): score 0.30; CTD; 2 papers
- FOS (Fos proto-oncogene, AP-1 transcription factor subunit): score 0.30; CTD; 3 papers
- GNAI1 (G protein subunit alpha i1): score 0.30; CTD; 1 papers
- GNAO1 (G protein subunit alpha o1): score 0.30; CTD; 1 papers
- GNAS (GNAS complex locus): score 0.30; CTD; 1 papers
- GRIA1 (glutamate ionotropic receptor AMPA type subunit 1): score 0.30; CTD; 2 papers
- GRIA2 (glutamate ionotropic receptor AMPA type subunit 2): score 0.30; CTD; 1 papers
- GRIN2A (glutamate ionotropic receptor NMDA type subunit 2A): score 0.30; CTD; 1 papers
- HRH1 (histamine receptor H1): score 0.30; CTD; 1 papers
- HRH2 (histamine receptor H2): score 0.30; CTD; 1 papers
- HTR2C (5-hydroxytryptamine receptor 2C): score 0.30; CTD; 1 papers
- IFNA2 (interferon alpha 2): score 0.30; CTD; 1 papers
- SMAD1 (SMAD family member 1): score 0.30; CTD; 1 papers
- SMAD5 (SMAD family member 5): score 0.30; CTD; 1 papers
- MMP9 (matrix metallopeptidase 9): score 0.30; CTD; 1 papers
- NOS2 (nitric oxide synthase 2): score 0.30; CTD; 1 papers
- NPY (neuropeptide Y): score 0.30; CTD; 1 papers
- NPTX2 (neuronal pentraxin 2): score 0.30; CTD; 1 papers
- NPY2R (neuropeptide Y receptor Y2): score 0.30; CTD; 1 papers
- OPRD1 (opioid receptor delta 1): score 0.30; CTD; 1 papers
- OPRK1 (opioid receptor kappa 1): score 0.30; CTD; 2 papers
- OPRL1 (opioid related nociceptin receptor 1): score 0.30; CTD; 1 papers
- PER1 (period circadian regulator 1): score 0.30; CTD; 1 papers
- PNOC (prepronociceptin): score 0.30; CTD; 1 papers
- MAPK1 (mitogen-activated protein kinase 1): score 0.30; CTD; 1 papers
- MAPK3 (mitogen-activated protein kinase 3): score 0.30; CTD; 1 papers
- PRL (prolactin): score 0.30; CTD; 1 papers
- REN (renin): score 0.30; CTD; 1 papers
- SLC6A1 (solute carrier family 6 member 1): score 0.30; CTD; 1 papers
- SLC6A4 (solute carrier family 6 member 4): score 0.30; CTD; 1 papers
- TACR1 (tachykinin receptor 1): score 0.30; CTD; 1 papers
- PER3 (period circadian regulator 3): score 0.30; CTD; 1 papers
- PER2 (period circadian regulator 2): score 0.30; CTD; 2 papers
- CHRNA6 (cholinergic receptor nicotinic alpha 6 subunit): score 0.30; CTD; 1 papers
- ARL6IP5 (ARF like GTPase 6 interacting protein 5): score 0.30; CTD; 1 papers
- SMURF1 (SMAD specific E3 ubiquitin protein ligase 1): score 0.30; CTD; 1 papers

UMLS: C0038587
